# signal sequence receptor activity

Organism: Homo sapiens
Source: Gene Ontology annotations
Aspect: molecular function
Evidence codes: IBA biological aspect of ancestor; IDA direct assay; IEA electronic annotation; TAS traceable author statement

Binding to a signal sequence, a short stretch of amino acids found in a protein that acts as a signal for its proper localization in the cell.

Genes annotated directly (4):
- AP2M1 (adaptor related protein complex 2 subunit mu 1): enables, IDA PMID:8918456; IDA PMID:9171339; IEA
- SEC61A1 (SEC61 translocon subunit alpha 1): enables, IBA
- AP2B1 (adaptor related protein complex 2 subunit beta 1): enables, TAS PMID:12121421
- SEC61A2 (SEC61 translocon subunit alpha 2): enables, IBA

Complexes and other annotated entities (1):
- SEC61 protein-conducting channel complex, SEC1A1 variant: enables, IDA PMID:40669140

Further genes annotated to more specific terms (16):
PEX7, PEX5, SRP14, KCNIP2, PEX39, BABAM2, SRP68, PEX5L, SRP54, TOMM70, KDELR3, KDELR2, CEMIP, KDELR1, TOMM20, PEX19

Identifier: GO:0005048
Parent terms: is a molecular_function
Child terms with annotated genes: peroxisome signal sequence receptor activity (6); endoplasmic reticulum signal sequence receptor activity (3); ER lumen protein retrieval receptor activity (5); mitochondrial signal sequence receptor activity (2)
